Disease: intellectual developmental disorder with ocular anomalies and distinctive facial features
Species: Homo sapiens
Database: Alliance of Genome Resources disease annotations
Description: A syndromic intellectual disability that is characterized by global developmental delay, mildly impaired intellectual development, ophthalmologic anomalies, microcephaly or relative microcephaly, hearing loss, and characteristic facial features, and that has material basis in heterozygous mutation in the MTSS2 gene on chromosome 16q22.
Identifier: DOID:0081301
Synonyms: IDDOF; MTSS2-related neurodevelopmental disorder
Parent terms: is a autosomal dominant disease; is a syndromic intellectual disability; is a Facies; is a Eye Abnormalities
Evidence codes: IAGP association of genotype and phenotype; IEA electronic annotation

Associated genes (2):
- MTSS1 (MTSS I-BAR domain containing 1): implicated via orthology, IEA based on mim (Dme)
- MTSS2 (MTSS I-BAR domain containing 2): implicated, IAGP | implicated via orthology, IEA based on mim (Dme)
